Disease: familial adenomatous polyposis 4
Species: Rattus norvegicus
Database: Alliance of Genome Resources disease annotations
Description: A familial adenomatous polyposis characterized by the development of multiple colonic adenomas in adulthood, often with progression to colorectal cancer and that has material basis in compound heterozygous mutation in the MSH3 gene on chromosome 5q11.
Identifier: DOID:0080412
Synonyms: FAP4; MSH3-RELATED ATTENUATED FAMILIAL ADENOMATOUS POLYPOSIS
Parent terms: is a familial adenomatous polyposis; is a autosomal recessive disease
Evidence codes: IEA electronic annotation

Associated genes (1):
- Msh3 (mutS homolog 3): implicated via orthology, IEA based on MSH3 (Hsa)
